microRNA set: RP11-109P14.9
Species: Homo sapiens
Database: miEAA, NPInter precursor

microRNAs (1):
hsa-mir-320a
